Organism: Homo sapiens
Source: Harmonizome dataset HPO Gene-Disease Associations
Set type: phenotype
Association: gene-phenotype associations by mapping disease genes to disease phenotypes
Measurement: association by data aggregation

Genes (11):
- DHCR24 (24-dehydrocholesterol reductase)
- EFTUD2 (elongation factor Tu GTP binding domain containing 2)
- FGD1 (FYVE, RhoGEF and PH domain containing 1)
- HDAC8 (histone deacetylase 8)
- HRAS (HRas proto-oncogene, GTPase)
- NOTCH2 (notch receptor 2)
- PHF6 (PHD finger protein 6)
- PIK3CA (phosphatidylinositol-4,5-bisphosphate 3-kinase catalytic subunit alpha)
- PTCH1 (patched 1)
- SLC26A2 (solute carrier family 26 member 2)
- ZEB2 (zinc finger E-box binding homeobox 2)

Gene list: large earlobe
Increased volume of the earlobe, that is, abnormally prominent ear lobules. (Human Phenotype Ontology, HP_0009748)
Link: http://compbio.charite.de/hpoweb/showterm?id=HP:0009748
